Compound: Nintedanib
Species: Homo sapiens
Database: DSigDB
Evidence: kinase inhibitor profiling, FDA panel

Targets (158):
- AAK1: Kd 63.0 nM
- ABL1: Kd 28.0 nM; Kd 640.0 nM; Kd 52.0 nM; Kd 10.0 nM
- ACVR1: Kd 600.0 nM
- ALK: Kd 31.0 nM
- AURKB (aurora kinase B): Kd 420.0 nM
- AURKC: Kd 190.0 nM
- AXL: Kd 12.0 nM
- BLK (BLK proto-oncogene, Src family tyrosine kinase): Kd 380.0 nM
- BMP2K: Kd 2.2 nM
- BMPR2: Kd 56.0 nM
- BTK: Kd 310.0 nM
- CAMK1G (calcium/calmodulin dependent protein kinase IG): Kd 260.0 nM
- CAMKK1: Kd 630.0 nM
- CAMKK2: Kd 920.0 nM
- CDK14: Kd 470.0 nM
- CDK16: Kd 21.0 nM
- CDK17: Kd 93.0 nM
- CDK18: Kd 510.0 nM
- CDK4: Kd 160.0 nM; Kd 720.0 nM
- CDK7: Kd 300.0 nM
- CHEK1: Kd 290.0 nM
- CLK1: Kd 8.8 nM
- CLK2: Kd 760.0 nM
- CLK4 (CDC like kinase 4): Kd 18.0 nM
- CSF1R: Kd 48.0 nM
- CSNK1E: Kd 230.0 nM
- CSNK2A2 (casein kinase 2 alpha 2): Kd 890.0 nM
- DCLK1 (doublecortin like kinase 1): Kd 540.0 nM
- DCLK3: Kd 770.0 nM
- DDR1: Kd 12.0 nM
- DDR2: Kd 42.0 nM
- EPHA6: Kd 940.0 nM
- EPHB1: Kd 550.0 nM
- EPHB6: Kd 140.0 nM
- FER: Kd 73.0 nM
- FGFR1: Kd 92.0 nM
- FGFR2: Kd 350.0 nM
- FGFR3: Kd 140.0 nM; Kd 93.0 nM
- FGR: Kd 300.0 nM
- FLT1: Kd 63.0 nM
- FLT3: Kd 0.71 nM; Kd 0.42 nM; Kd 2.6 nM; Kd 17.0 nM
- FLT4: Kd 95.0 nM
- FYN: Kd 630.0 nM
- GRK1: Kd 1000.0 nM
- GRK4: Kd 17.0 nM
- GSK3A: Kd 430.0 nM
- GSK3B: Kd 83.0 nM
- HIPK2 (homeodomain interacting protein kinase 2): Kd 790.0 nM
- HIPK3: Kd 850.0 nM
- IGF1R: Kd 62.0 nM
- IKBKE (inhibitor of nuclear factor kappa B kinase subunit epsilon): Kd 170.0 nM
- INSR: Kd 24.0 nM
- INSRR: Kd 21.0 nM
- IRAK1: Kd 120.0 nM
- IRAK4: Kd 810.0 nM
- ITK: Kd 210.0 nM
- JAK1 (Janus kinase 1): Kd 4.8 nM
- JAK2: Kd 14.0 nM
- JAK3: Kd 8.2 nM
- KDR: Kd 2.9 nM
- KIT: Kd 6.3 nM; Kd 47.0 nM; Kd 310.0 nM; Kd 87.0 nM
- LATS1: Kd 420.0 nM
- LATS2: Kd 380.0 nM
- LCK: Kd 6.2 nM
- LRRK2: Kd 37.0 nM; Kd 46.0 nM
- LTK: Kd 150.0 nM
- LYN: Kd 940.0 nM
- MAP2K1: Kd 10.0 nM
- MAP2K2: Kd 42.0 nM
- MAP2K5: Kd 1.8 nM
- MAP3K11: Kd 700.0 nM
- MAP3K12: Kd 140.0 nM
- MAP3K13: Kd 140.0 nM
- MAP3K19: Kd 5.2 nM
- MAP3K2: Kd 9.4 nM
- MAP3K3: Kd 34.0 nM
- MAP3K7: Kd 4.1 nM
- MAP3K9: Kd 220.0 nM
- MAP4K1 (mitogen-activated protein kinase kinase kinase kinase 1): Kd 35.0 nM
- MAP4K2: Kd 290.0 nM
- MAP4K3: Kd 290.0 nM
- MAP4K4: Kd 150.0 nM
- MAP4K5: Kd 390.0 nM
- MAPK10: Kd 270.0 nM
- MAPK8: Kd 630.0 nM
- MARK3: Kd 770.0 nM
- MELK (maternal embryonic leucine zipper kinase): Kd 4.9 nM
- MERTK: Kd 8.5 nM
- MET: Kd 200.0 nM; Kd 340.0 nM; Kd 460.0 nM
- MINK1: Kd 82.0 nM
- MUSK: Kd 590.0 nM
- MYLK: Kd 290.0 nM
- MYLK4: Kd 440.0 nM
- NTRK1: Kd 4.5 nM
- NTRK2: Kd 19.0 nM
- NTRK3: Kd 32.0 nM
- NUAK1: Kd 160.0 nM
- NUAK2: Kd 21.0 nM
- PAK3: Kd 210.0 nM
- PDGFRA: Kd 16.0 nM
- PDGFRB: Kd 15.0 nM
- PHKG1: Kd 140.0 nM
- PHKG2: Kd 260.0 nM
- PIP4K2B: Kd 17.0 nM
- PIP5K1A (phosphatidylinositol-4-phosphate 5-kinase type 1 alpha): Kd 49.0 nM
- PKN1: Kd 740.0 nM
- PLK4: Kd 53.0 nM
- PRKAA1: Kd 87.0 nM
- PRKAA2: Kd 84.0 nM
- PRKD1: Kd 990.0 nM
- PRKD2: Kd 720.0 nM
- PRKD3: Kd 640.0 nM
- PRKG1: Kd 14.0 nM
- PRP4K: Kd 8.4 nM
- PTK2: Kd 210.0 nM
- PTK2B (protein tyrosine kinase 2 beta): Kd 81.0 nM
- RET: Kd 30.0 nM; Kd 31.0 nM; Kd 9.8 nM; Kd 9.6 nM
- RIOK1: Kd 23.0 nM
- RIOK3: Kd 36.0 nM
- RIPK1: Kd 240.0 nM
- RIPK4: Kd 440.0 nM
- RPS6KA1: Kd 180.0 nM
- RPS6KA2: Kd 58.0 nM
- RPS6KA3: Kd 65.0 nM
- RPS6KA4: Kd 620.0 nM
- RPS6KA5 (ribosomal protein S6 kinase A5): Kd 200.0 nM
- RPS6KA6: Kd 230.0 nM
- RPS6KB1: Kd 190.0 nM
- SBK1: Kd 110.0 nM
- SGK3: Kd 1000.0 nM
- SIK1: Kd 670.0 nM
- SIK2 (salt inducible kinase 2): Kd 280.0 nM
- SLK: Kd 51.0 nM
- SRC: Kd 580.0 nM
- SRPK1: Kd 37.0 nM
- SRPK2: Kd 36.0 nM
- SRPK3: Kd 12.0 nM
- STK10: Kd 87.0 nM
- STK11: Kd 18.0 nM
- STK16: Kd 18.0 nM
- STK17A: Kd 110.0 nM
- STK17B: Kd 670.0 nM
- STK24: Kd 110.0 nM
- STK26: Kd 49.0 nM
- STK3: Kd 38.0 nM
- STK35: Kd 810.0 nM
- STK39: Kd 520.0 nM
- STK4 (serine/threonine kinase 4): Kd 9.0 nM
- TBK1: Kd 150.0 nM
- TNIK: Kd 53.0 nM
- TNK1: Kd 210.0 nM
- TTK: Kd 22.0 nM
- TXK: Kd 860.0 nM
- TYK2: Kd 37.0 nM; Kd 500.0 nM
- ULK1: Kd 340.0 nM
- ULK2 (unc-51 like autophagy activating kinase 2): Kd 380.0 nM
- ULK3: Kd 60.0 nM
- YES1: Kd 80.0 nM
